Set: IL15R -> STAT Signaling
Species: Homo sapiens
Database: Enrichr library Elsevier Pathway Collection
Set type: genes taking part in a curated pathway
Resource: http://www.transgene.ru/disease-pathways/

Genes (11):
- STAT1 (signal transducer and activator of transcription 1)
- STAT3 (signal transducer and activator of transcription 3)
- STAT6 (signal transducer and activator of transcription 6)
- IL15RA (interleukin 15 receptor subunit alpha)
- JAK1 (Janus kinase 1)
- JAK3 (Janus kinase 3)
- STAT5B (signal transducer and activator of transcription 5B)
- STAT5A (signal transducer and activator of transcription 5A)
- IL2RG (interleukin 2 receptor subunit gamma)
- IL2RB (interleukin 2 receptor subunit beta)
- IL15 (interleukin 15)
